# PMC3245119__F2

Organism: Homo sapiens
Source: Harmonizome dataset PFOCR Pathway Figure Associations 2024
Set type: pathway
Association: protein-pathway associations extracted from figures in published literature
Measurement: association by literature curation

Non-canonical Wnt-signaling pathway (Pathway Figure Optical Character Recognition, )

Genes (9):
GNAS, GNG2, MLEC, PLN, PPID, PTEN, RYR2, TAB1, TAB2

Study: PMC3245119
Link: https://pfocr.wikipathways.org/figures/PMC3245119__F2.html
